Organism: Drosophila melanogaster
Source: Gene Ontology annotations
Aspect: molecular function
Evidence codes: IDA direct assay

Genes annotated directly (1):
- AGO1 (Argonaute-1): enables, IDA PMID:19451544

GO term: endoribonuclease activity, cleaving miRNA-paired mRNA
Catalysis of the endonucleolytic cleavage of the mRNA in a double-stranded RNA molecule formed by the base pairing of an mRNA with an miRNA.
Identifier: GO:0090624
Parent terms: is a RNA endonuclease activity producing 5'-phosphomonoesters, hydrolytic mechanism
